Organism: Homo sapiens
Source: CellMarker 2.0
Tissue: Duodenum
Condition: normal

Marker genes (1):
- CHGA (chromogranin A): experiment (PMID 33278341)

Cell type: Enteroendocrine cell, Duodenum
Cell Ontology: CL:0000164
Papers: Mapping development of the human intestinal niche at single cell resolution. Cell stem cell 2020 (PMID 33278341)
